Organism: Canis lupus familiaris
Source: Gene Ontology annotations
Aspect: biological process
Evidence codes: IBA biological aspect of ancestor; IEA electronic annotation

Genes annotated directly (3):
- WIPI2 (WD repeat domain, phosphoinositide interacting 2): involved in, IBA
- WDR45B (WD repeat domain 45B): involved in, IBA
- WIPI1 (WD repeat domain, phosphoinositide interacting 1): involved in, IBA

Genes annotated directly: involved in, IBA; IEA (8):
ATG12, ATG2A, ATG2B, ATG3, CISD2, FUNDC1, PINK1, RB1CC1

Genes annotated directly: involved in, IEA (16):
- A0A8I3P6Z7
- A0A8I3PMH8
- ATG10
- ATG5
- ATG7
- ATG9A
- ATG9B
- FBXL4 (F-box and leucine rich repeat protein 4)
- FBXO7 (F-box protein 7)
- FIS1 (fission, mitochondrial 1)
- PRKN (parkin RBR E3 ubiquitin protein ligase)
- SNX30 (sorting nexin family member 30)
- SNX7 (sorting nexin 7)
- ULK1
- ULK2
- ULK3 (unc-51 like kinase 3)

Further genes annotated to more specific terms (26):
CLEC16A, BNIP3, SQSTM1, HDAC6, MAP1LC3C, VCP, AMBRA1, ATG13, ATG4B, ATG4A, A0A8I3N7J8, LOC481650, BECN1, EIF2S1, SPATA18, BECN2, OGT, RIMOC1, GABARAP, ATG4C, ATG14, ATG4D, NIPSNAP1, OPTN, LRBA,
NIPSNAP2

GO term: autophagy of mitochondrion
The autophagic process in which mitochondria are delivered to a type of vacuole and degraded in response to changing cellular conditions.
Identifier: GO:0000422
Parent terms: is a autophagy
Child terms with annotated genes: mitophagy (34); mitophagy by internal vacuole formation (1)
